Organism: Mus musculus
Source: TFLink, small- and large-scale evidence (part 3 of 3)

Targets, continued:
Pyroxd1 Pyurf Qars1 Qdpr Qki Qng1 Qpctl Qprt Qrich1 Qrsl1 Qser1 Qsox2 Qtgal Qtman Qtrt1 Qtrt2 R3hcc1 R3hcc1l R3hdm1 R3hdm2 R3hdm4 Rab10 Rab11a Rab11b Rab11fip1
Rab11fip2 Rab11fip3 Rab11fip4 Rab11fip5 Rab12 Rab13 Rab14 Rab17 Rab18 Rab1a Rab1b Rab21 Rab22a Rab23 Rab24 Rab25 Rab26 Rab27a Rab29 Rab2a Rab2b Rab30 Rab31 Rab32 Rab33b
Rab35 Rab36 Rab37 Rab39a Rab3a Rab3b Rab3c Rab3d Rab3gap1 Rab3gap2 Rab3il1 Rab3ip Rab40b Rab40c Rab42 Rab43 Rab4a Rab5a Rab5c Rab5if Rab6a Rab7 Rab7b Rab8a Rab8b
Rab9 Rabac1 Rabep1 Rabep2 Rabepk Rabgap1 Rabgap1l Rabgef1 Rabggta Rabggtb Rabif Rabl2 Rabl6 Rac1 Rac2 Rac3 Racgap1 Rack1 Rad1 Rad17 Rad18 Rad21 Rad23a Rad23b Rad50
Rad51 Rad51ap1 Rad51ap2 Rad51b Rad51c Rad51d Rad52 Rad54b Rad54l Rad54l2 Rad9a Rad9b Radil Rae1 Raet1e Raf1 Rai1 Rai14 Rala Ralbp1 Ralgapa1 Ralgapa2 Ralgapb Ralgds Ralgps1
Ralgps2 Raly Ramac Ramacl Ramp1 Ramp2 Ran Ranbp1 Ranbp10 Ranbp17 Ranbp2 Ranbp3 Ranbp6 Ranbp9 Rangap1 Rangrf Rap1a Rap1b Rap1gap Rap1gds1 Rap2a Rap2c Rapgef1 Rapgef2 Rapgef3
Rapgef6 Rapgefl1 Rapsn Rara Rarb Rarg Rars1 Rars2 Rasa1 Rasa2 Rasa3 Rasa4 Rasal1 Rasal2 Rasd1 Rasd2 Rasgef1a Rasgrp2 Rasl10b Rasl11b Rasl2-9 Rassf1 Rassf10 Rassf2 Rassf5
Rassf8 Raver1 Raver2 Rbak Rbbp4 Rbbp5 Rbbp6 Rbbp7 Rbbp9 Rbck1 Rbfa Rbfox2 Rbis Rbks Rbl1 Rbl2 Rbm10 Rbm11 Rbm12 Rbm12b2 Rbm14 Rbm15 Rbm17 Rbm18 Rbm19
Rbm22 Rbm25 Rbm26 Rbm27 Rbm3 Rbm33 Rbm34 Rbm38 Rbm39 Rbm42 Rbm45 Rbm47 Rbm48 Rbm4b Rbm5 Rbm6 Rbm7 Rbm8a Rbms2 Rbmxl1 Rbmxl2 Rbp7 Rbpj Rbpms Rbsn
Rbx1 Rc3h1 Rc3h2 Rcan1 Rcan3 Rcbtb1 Rcbtb2 Rcc1 Rcc1l Rcc2 Rccd1 Rce1 Rchy1 Rcl1 Rcn1 Rcn2 Rcn3 Rcor1 Rcor2 Rcor3 Rdh10 Rdh11 Rdh13 Rdh14 Rdh5
Rdm1 Rdx Recql Recql4 Recql5 Reep2 Reep3 Reep4 Reep5 Reep6 Rela Relb Rell1 Rell2 Relt Renbp Repin1 Reps1 Reps2 Rer1 Rere Rerg Resf1 Resp18 Rest
Retreg1 Retreg2 Retreg3 Retsat Rev1 Rev3l Rex1bd Rexo1 Rexo2 Rexo4 Rexo5 Rfc1 Rfc2 Rfc3 Rfc4 Rfc5 Rfesd Rffl Rfk Rfng Rft1 Rfwd3 Rfx1 Rfx2 Rfx3
Rfx4 Rfx5 Rfx7 Rgcc Rgl1 Rgl2 Rgmb Rgp1 Rgs12 Rgs14 Rgs19 Rgs20 Rgs22 Rgs3 Rgs8 Rgs9 Rhbdd2 Rhbdd3 Rhbdf2 Rhcg Rhd Rheb Rhebl1 Rhno1 Rhoa
Rhob Rhobtb1 Rhobtb2 Rhoc Rhof Rhog Rhoh Rhoq Rhot1 Rhot2 Rhou Rhov Rhpn1 Rhpn2 Ric1 Ric8a Ric8b Rictor Rida Rif1 Rilpl2 Rimklb Rims1 Rims2 Rims3
Rin1 Rin3 Ring1 Rint1 Riok2 Riok3 Riox1 Riox2 Ripk1 Ripk2 Ripor1 Ripor2 Ripply1 Rit1 Rita1 Rlf Rlim Rmc1 Rmdn1 Rmdn3 Rmi1 Rmi2 Rmnd1 Rmnd5a Rmnd5b
Rmp64 Rnase4 Rnaseh1 Rnaseh2a Rnaseh2c Rnasek Rnasel Rnd1 Rnd2 Rnd3 Rnf10 Rnf103 Rnf11 Rnf111 Rnf113a1 Rnf114 Rnf115 Rnf121 Rnf122 Rnf123 Rnf126 Rnf128 Rnf13 Rnf135 Rnf139
Rnf14 Rnf141 Rnf144a Rnf146 Rnf149 Rnf150 Rnf157 Rnf166 Rnf167 Rnf168 Rnf169 Rnf170 Rnf181 Rnf185 Rnf187 Rnf19a Rnf19b Rnf2 Rnf20 Rnf207 Rnf214 Rnf215 Rnf216 Rnf220 Rnf227
Rnf24 Rnf25 Rnf26 Rnf31 Rnf32 Rnf38 Rnf4 Rnf40 Rnf41 Rnf43 Rnf44 Rnf5 Rnf6 Rnf7 Rnf7l Rnf8 Rnft2 Rngtt Rnh1 Rnmt Rnpc3 Rnpep Rnpepl1 Rnps1 Ro60
Robo1 Robo3 Robo4 Rock1 Rock2 Rogdi Rom1 Romo1 Ropn1l Ror2 Rora Rorb Rp2 Rp9 Rpa1 Rpa3 Rpain Rpap1 Rpap2 Rpap3 Rpe Rpf1 Rpf2 Rpgrip1 Rpgrip1l
Rph3a Rph3al Rpia Rpl10 Rpl10a Rpl11 Rpl12 Rpl13 Rpl13a Rpl14 Rpl15 Rpl17 Rpl18 Rpl18a Rpl19 Rpl21 Rpl22 Rpl22l1 Rpl23 Rpl23a Rpl24 Rpl26 Rpl27 Rpl27a Rpl28
Rpl29 Rpl3 Rpl30 Rpl31 Rpl32 Rpl34 Rpl35 Rpl35a Rpl36 Rpl36a Rpl37 Rpl37a Rpl38 Rpl4 Rpl41 Rpl5 Rpl6 Rpl7 Rpl7a Rpl7l1 Rpl8 Rpl9 Rplp0 Rplp1 Rplp2
Rpn1 Rpn2 Rpp14 Rpp21 Rpp25l Rpp30 Rpp40 Rprd1a Rprd1b Rprd2 Rprm Rps10 Rps11 Rps12 Rps13 Rps14 Rps15 Rps15a Rps16 Rps17 Rps18 Rps19 Rps19bp1 Rps2 Rps20
Rps21 Rps23 Rps23rg1 Rps24 Rps25 Rps26 Rps27 Rps27a Rps27l Rps28 Rps29 Rps3 Rps3a1 Rps4x Rps5 Rps6 Rps6ka1 Rps6ka2 Rps6ka3 Rps6ka4 Rps6ka5 Rps6kb1 Rps6kb2 Rps7 Rps8
Rps9 Rpsa Rptor Rpusd1 Rpusd2 Rpusd4 Rraga Rragc Rras Rras2 Rrbp1 Rreb1 Rrh Rrm1 Rrm2 Rrm2b Rrn3 Rrp1 Rrp12 Rrp15 Rrp1b Rrp36 Rrp7a Rrp8 Rrp9
Rrs1 Rsad1 Rsbn1 Rsbn1l Rsf1 Rskr Rsl1 Rsl1d1 Rsl24d1 Rsph1 Rsrc1 Rsrc2 Rsrp1 Rsu1 Rtca Rtcb Rtel1 Rtf2 Rtkn Rtkn2 Rtn1 Rtn2 Rtn3 Rtn4 Rtn4ip1
Rtn4r Rtn4rl1 Rtraf Rttn Rubcn Rufy1 Rufy2 Rufy3 Rufy4 Rundc1 Rundc3a Rundc3b Runx2 Runx3 Rusc1 Rusc2 Ruvbl1 Ruvbl2 Rwdd1 Rwdd2a Rwdd2b Rwdd3 Rxylt1 Rybp Ryk
Ryr1 Ryr2 Ryr3 S100a10 S100a2 S100a4 S100a6 S100pbp S1pr1 S1pr2 S1pr3 Saal1 Sac3d1 Sack1d Sack1f Sack1h Sacm1l Sacs Sae1 Safb Safb2 Sall3 Sall4 Samd1 Samd10
Samd12 Samd4 Samd8 Samd9l Samhd1 Samm50 Samsn1 Samt4 Samtor Sanbr Sap25 Sap30 Sap30bp Sap30l Sar1a Sar1b Saraf Sardh Sarm1 Sarnp Sars1 Sars2 Sart1 Sart3 Sass6
Sat1 Sat2 Satb2 Saxo2 Saysd1 Sbds Sbf1 Sbf2 Sbk1 Sbk2 Sbno1 Sbno2 Sc5d Scaf1 Scaf11 Scaf4 Scaf8 Scai Scamp2 Scamp3 Scamp4 Scamp5 Scap Scara5 Scarb1
Scarb2 Scarf2 Sccpdh Scfd1 Scfd2 Scg2 Scg3 Scg5 Scgb1c1 Scgn Schip1 Scimp Sclt1 Scly Scmh1 Scml4 Scn2a Scn3a Scn3b Scn9a Scnm1 Scnn1g Sco1 Sco2 Scoc
Scp2 Scpep1 Scrib Scrn1 Scrn2 Scrn3 Scrt1 Scube3 Scyl1 Scyl3 Sdad1 Sdc1 Sdc2 Sdc4 Sdcbp Sdcbp2 Sdccag8 Sde2 Sdf4 Sdha Sdhaf2 Sdhaf3 Sdhaf4 Sdhb Sdhc
Sdhd Sdk1 Sdk2 Sds Sec11a Sec11c Sec13 Sec14l1 Sec14l2 Sec14l5 Sec16a Sec22a Sec22b Sec22c Sec23a Sec23b Sec23ip Sec24a Sec24b Sec24c Sec24d Sec31a Sec61a1 Sec61a2 Sec61b
Sec61g Sec62 Sec63 Secisbp2 Secisbp2l Seh1l Selenbp1 Selenof Selenoh Selenoi Selenok Selenom Selenoo Selenos Selenot Selenow Sell Selplg Sem1 Sema3a Sema3b Sema3c Sema3d Sema3e Sema3f
Sema3g Sema4a Sema4b Sema4c Sema4d Sema4f Sema4g Sema5b Sema6a Sema6b Sema6c Sema7a Senp1 Senp2 Senp3 Senp5 Senp6 Senp7 Senp8 Sephs1 Sephs2 Sepsecs Septin1 Septin10 Septin11
Septin2 Septin6 Septin7 Septin9 Serac1 Serbp1 Serf2 Sergef Serhl Serinc1 Serinc3 Serinc4 Serinc5 Serp1 Serpinb6a Serpine1 Serpine2 Serpinf1 Serpinh1 Serpini1 Sertad1 Sertad2 Sertad3 Sesn1 Sesn2
Sesn3 Set Setbp1 Setd1a Setd1b Setd2 Setd3 Setd5 Setd6 Setdb2 Setmar Setx Sez6 Sez6l2 Sf1 Sf3a1 Sf3a2 Sf3a3 Sf3b1 Sf3b2 Sf3b3 Sf3b4 Sf3b6 Sfi1 Sfmbt1
Sfn Sfpq Sfrp1 Sfrp2 Sfrp4 Sfswap Sft2d1 Sft2d2 Sfxn1 Sfxn2 Sfxn3 Sfxn4 Sfxn5 Sgcb Sgf29 Sgk1 Sgk3 Sgms1 Sgo1 Sgo2 Sgpl1 Sgpp1 Sgsm1 Sgsm2 Sgsm3
Sgta Sgtb Sh2b1 Sh2b3 Sh2d3c Sh2d5 Sh3bgrl Sh3bgrl2 Sh3bgrl3 Sh3bp2 Sh3bp4 Sh3bp5 Sh3d19 Sh3gl1 Sh3glb1 Sh3kbp1 Sh3pxd2a Sh3rf1 Sh3rf3 Sh3tc1 Shank3 Sharpin Shb Shc1 Shcbp1
Shcbp1l She Shf Shisa4 Shisa5 Shisa7 Shkbp1 Shld2 Shmt1 Shmt2 Shoc2 Shprh Shq1 Shroom3 Siae Siah1a Siah2 Sidt1 Sidt2 Sigirr Sigmar1 Sik1 Sik2 Sik3 Sike1
Sil1 Simc1 Sin3a Sin3b Sinhcaf Sipa1 Sipa1l1 Sipa1l3 Sir2l1 Siral2 Sirpa Sirt1 Sirt2 Sirt3 Sirt4 Sirt6 Sirt7 Siva1 Six1 Six4 Six5 Six6 Ska2 Ska3 Skap2
Ski Skic2 Skic3 Skic8 Skida1 Skil Skp1 Skp2 Slain1 Slain2 Slamf8 Slbp Slc10a3 Slc10a7 Slc11a2 Slc12a2 Slc12a4 Slc12a5 Slc12a6 Slc12a7 Slc12a8 Slc12a9 Slc13a5 Slc15a3 Slc15a4
Slc16a1 Slc16a10 Slc16a13 Slc16a14 Slc16a3 Slc16a4 Slc16a6 Slc17a2 Slc17a5 Slc18a1 Slc19a1 Slc19a2 Slc19a3 Slc1a4 Slc1a5 Slc20a1 Slc22a15 Slc22a21 Slc22a23 Slc22a4 Slc22a5 Slc23a2 Slc24a3 Slc25a1 Slc25a10
Slc25a11 Slc25a12 Slc25a13 Slc25a15 Slc25a16 Slc25a17 Slc25a19 Slc25a2 Slc25a20 Slc25a22 Slc25a23 Slc25a25 Slc25a26 Slc25a27 Slc25a28 Slc25a29 Slc25a3 Slc25a30 Slc25a32 Slc25a33 Slc25a35 Slc25a36 Slc25a38 Slc25a39 Slc25a4
Slc25a40 Slc25a42 Slc25a43 Slc25a44 Slc25a45 Slc25a5 Slc25a53 Slc26a6 Slc27a2 Slc27a3 Slc27a4 Slc29a1 Slc29a2 Slc29a3 Slc2a1 Slc2a13 Slc2a3 Slc2a4 Slc2a5 Slc2a6 Slc30a3 Slc30a5 Slc30a6 Slc30a9 Slc31a1
Slc31a2 Slc33a1 Slc33a2 Slc35a1 Slc35a2 Slc35a3 Slc35a4 Slc35a5 Slc35b1 Slc35b2 Slc35b3 Slc35b4 Slc35d1 Slc35d2 Slc35d3 Slc35e1 Slc35e2 Slc35e3 Slc35e4 Slc35f1 Slc35f2 Slc35f5 Slc35h1 Slc36a1 Slc37a1
Slc37a3 Slc37a4 Slc38a1 Slc38a10 Slc38a12 Slc38a2 Slc38a3 Slc38a4 Slc38a6 Slc38a7 Slc38a8 Slc38a9 Slc39a1 Slc39a10 Slc39a11 Slc39a13 Slc39a14 Slc39a3 Slc39a6 Slc39a8 Slc39a9 Slc3a2 Slc40a1 Slc41a3 Slc43a2
Slc43a3 Slc44a1 Slc45a4 Slc46a3 Slc48a1 Slc49a3 Slc49a4 Slc4a11 Slc4a1ap Slc4a2 Slc4a3 Slc4a8 Slc50a1 Slc52a2 Slc52a3 Slc5a11 Slc5a3 Slc5a5 Slc5a6 Slc60a1 Slc60a2b Slc61a1 Slc66a1 Slc66a2 Slc66a3
Slc67a1 Slc68a1 Slc68a2 Slc6a16 Slc6a19 Slc6a21 Slc6a5 Slc6a6 Slc6a9 Slc71a2 Slc72a1 Slc75a1 Slc7a1 Slc7a11 Slc7a2 Slc7a5 Slc7a6 Slc7a6os Slc7a7 Slc7a8 Slc8b1 Slc9a1 Slc9a5 Slc9a6 Slc9a8
Slc9a9 Slc9b2 Slc9d1 Slco1a5 Slco4a1 Slco5a1 Slf1 Slf2 Slirp Slit2 Slit3 Slitrk5 Slmap Slpi Sltm Slu7 Slurp1 Slx1b Slx4 Slx4ip Slx9 Smad1 Smad2 Smad3 Smad4
Smad5 Smad6 Smad7 Smagp Smap2 Smarca4 Smarca5 Smarcad1 Smarcal1 Smarcb1 Smarcc1 Smarcc2 Smarcd1 Smarcd2 Smarcd3 Smc2 Smc3 Smc5 Smc6 Smchd1 Smcr8 Smdt1 Smg1 Smg5 Smg6
Smg7 Smg8 Smg9 Smim10l1 Smim11 Smim12 Smim13 Smim14 Smim20 Smim26 Smim29 Smim3 Smim30 Smim33 Smim5 Smim7 Smim8 Smn1 Smndc1 Smo Smpd1 Smpd2 Smpd3 Smpd4 Smpd5
Smpdl3b Smtn Smtnl2 Smu1 Smurf1 Smurf2 Smyd1 Smyd3 Smyd4 Smyd5 Snai1 Snai2 Snap23 Snap29 Snap47 Snapc1 Snapc2 Snapc3 Snapc5 Snapin Sncb Snd1 Sned1 Snf8 Snhg11
Snhg16 Snip1 Snn Snrk Snrnp200 Snrnp27 Snrnp35 Snrnp40 Snrnp48 Snrnp70 Snrpa Snrpa1 Snrpb Snrpb2 Snrpc Snrpd1 Snrpd2 Snrpd3 Snrpe Snrpg Snta1 Sntb2 Sntg2 Snu13 Snupn
Snw1 Snx1 Snx10 Snx11 Snx12 Snx13 Snx14 Snx15 Snx16 Snx17 Snx18 Snx19 Snx2 Snx20 Snx21 Snx22 Snx25 Snx27 Snx29 Snx3 Snx30 Snx31 Snx33 Snx4 Snx5
Snx6 Snx8 Soat1 Socs1 Socs2 Socs3 Socs4 Socs5 Socs6 Socs7 Sod1 Sod2 Son Sorbs2 Sorl1 Sort1 Sos1 Sos2 Sowahc Sox12 Sox13 Sox21 Sox30 Sox4 Sox6
Sox8 Sp1 Sp100 Sp3 Sp4 Spa17 Spaca6 Spag1 Spag16 Spag5 Spag7 Spag8 Spag9 Sparc Spart Spast Spata1 Spata13 Spata17 Spata20 Spata24 Spata2l Spata31d1c Spata31d1d Spata31d1e
Spata32 Spata33 Spata6 Spata6l Spata7 Spats1 Spats2 Spc24 Spc25 Spcs1 Spcs2 Spcs3 Spdl1 Spdya Spdye4b Specc1 Specc1l Spef1 Spef1l Spef2 Spg11 Spg21 Spg7 Sphk1 Sphk2
Spi1 Spic Spice1 Spidr Spin4 Spindoc Spink10 Spire2 Spmap2 Spmap2l Spmip7 Spns1 Spns2 Spns3 Spo11 Spop Spopl Spout1 Spp1 Sppl2b Sppl3 Spr Spred1 Spred2 Spring1
Sprtn Spry1 Spry2 Spry4 Spryd3 Spryd4 Spryd7 Spsb1 Spsb2 Spsb3 Spsb4 Sptan1 Sptbn1 Sptbn4 Sptlc1 Sptlc2 Sptssa Spty2d1 Sqle Sqor Sqstm1 Sra1 Srbd1 Srcap Srcin1
Srd5a1 Srd5a3 Srebf1 Srebf2 Srek1ip1 Srf Srfbp1 Srgap1 Srgap2 Srgap3 Srgn Srl Srm Srp14 Srp19 Srp68 Srp72 Srp9 Srpk1 Srpk2 Srpra Srprb Srr Srrd Srrm1
Srrm2 Srrm3 Srrm4 Srrt Srsf1 Srsf10 Srsf11 Srsf2 Srsf3 Srsf4 Srsf5 Srsf6 Srsf7 Srsf9 Srxn1 Ss18 Ss18l2 Ssb Ssbp1 Ssbp2 Ssbp3 Ssbp4 Ssc4d Ssh1 Ssh2
Ssmem1 Ssna1 Ssr1 Ssr2 Ssr3 Ssr4 Ssrp1 Ssu72 Ssx2ip St13 St14 St3gal2 St3gal3 St3gal4 St3gal5 St6gal1 St6galnac3 St6galnac4 St6galnac6 St7 St7l St8sia1 St8sia3 St8sia4 Stab1
Stac2 Stag1 Stag2 Stag3 Stam Stam2 Stard3 Stard3nl Stard5 Stard6 Stard7 Stard8 Stard9 Stat3 Stat5a Stat5b Stau1 Stau2 Stc2 Steap1 Steap2 Steap4 Stfa1 Stil Stim1
Stim2 Stimate Stip1 Stk10 Stk11 Stk11ip Stk16 Stk17b Stk24 Stk25 Stk3 Stk32c Stk36 Stk38 Stk38l Stk4 Stk40 Stkld1 Stmn1 Stn1 Stom Stoml1 Stoml2 Ston1 Ston2
Stox1 Stox2 Stpg1 Stpg2 Stra8 Strada Stradb Strap Strip1 Strip2 Strn3 Strn4 Stt3a Stt3b Stub1 Stum Stx12 Stx16 Stx17 Stx18 Stx1a Stx1b Stx2 Stx4a Stx5a
Stx6 Stx8 Stxbp1 Stxbp2 Stxbp3 Stxbp4 Stxbp5l Styk1 Styx Styxl1 Sub1 Sucla2 Suclg1 Suclg2 Suco Suds3 Sufu Sugct Sugp2 Sulf1 Sulf2 Sult2b1 Sult6b1 Sumf1 Sumf2
Sumo1 Sumo2 Sumo3 Sun2 Suox Supt16 Supt20 Supt3 Supt4a Supt5 Supt7l Supv3l1 Surf1 Surf2 Surf4 Surf6 Susd1 Susd2 Susd3 Susd6 Suv39h1 Suv39h2 Suz12 Svbp Svil
Svip Svop Swap70 Swi5 Swt1 Syce2 Sycp2 Syde2 Syf2 Syk Sympk Syn3 Syncrip Syndig1l Syne2 Syne4 Syngap1 Syngr1 Syngr2 Syngr3 Synj1 Synj2 Synj2bp Synm Synrg
Syp Sypl1 Sys1 Syt11 Syt14 Syt3 Syt7 Sytl1 Sytl4 Syvn1 Szrd1 Szt2 Tab1 Tab2 Tab3 Tac4 Tacc1 Tacc2 Tacc3 Taco1 Tada1 Tada2a Tada2b Tada3 Taf1
Taf10 Taf11 Taf12 Taf13 Taf15 Taf1a Taf1b Taf1c Taf1d Taf3 Taf4 Taf4b Taf5 Taf5l Taf6 Taf6l Taf7 Taf8 Taf9 Tafa2 Tagln Tagln2 Taldo1 Tamalin Tamm41
Tanc1 Tanc2 Tango2 Tango6 Tank Taok1 Taok2 Taok3 Tap1 Tap2 Tapbp Tapt1 Tarbp1 Tarbp2 Tardbp Tarm1 Tars1 Tars2 Tars3 Tas1r1 Tasor Tasor2 Tasp1 Tatdn1 Tatdn2
Tatdn3 Tax1bp1 Tax1bp3 Taz Tbata Tbc1d1 Tbc1d10a Tbc1d10b Tbc1d10c Tbc1d12 Tbc1d13 Tbc1d14 Tbc1d15 Tbc1d16 Tbc1d17 Tbc1d19 Tbc1d2 Tbc1d20 Tbc1d22a Tbc1d22b Tbc1d23 Tbc1d24 Tbc1d25 Tbc1d2b Tbc1d31
Tbc1d32 Tbc1d4 Tbc1d5 Tbc1d7 Tbc1d8 Tbc1d9 Tbc1d9b Tbcb Tbcc Tbccd1 Tbcd Tbce Tbcel Tbck Tbk1 Tbl1x Tbl1xr1 Tbl2 Tbl3 Tbp Tbpl1 Tbrg1 Tbrg4 Tbx19 Tbx20
Tbx3 Tbx6 Tbxas1 Tc2n Tcaf2 Tcaim Tcam1 Tcea1 Tcea2 Tceal8 Tceanc Tceanc2 Tcerg1 Tcf12 Tcf15 Tcf19 Tcf24 Tcf25 Tcf3 Tcf4 Tcf7 Tcf7l2 Tcfl5 Tchp Tcirg1
Tcof1 Tcp1 Tcp11 Tcp11l2 Tcta Tcte2 Tctn1 Tctn3 Tdg Tdh Tdp1 Tdp2 Tdrd12 Tdrd3 Tdrd7 Tead2 Tec Tecpr1 Tecpr2 Tecr Tedc1 Tedc2 Tef Tefm Tekt1
Telo2 Tenm3 Tent2 Tent4a Tent4b Tent5b Tent5c Tent5d Tepsin Terf1 Terf2 Terf2ip Tert Tesk1 Tesk2 Tesmin Tespa1 Tet1 Tet3 Tex10 Tex14 Tex16 Tex19.1 Tex2 Tex261
Tex264 Tex30 Tex44 Tfam Tfap2c Tfap2e Tfap4 Tfb2m Tfcp2 Tfdp1 Tfdp2 Tfe3 Tfeb Tfg Tfip11 Tfpt Tfr2 Tfrc Tg Tgds Tgfb1 Tgfb1i1 Tgfb3 Tgfbi Tgfbr1
Tgfbrap1 Tgif1 Tgif2 Tgm1 Tgm2 Tgs1 Tha1 Thada Thap11 Thap12 Thap2 Thap3 Thap4 Thap7 Thbd Thbs1 Thbs3 Thbs4 Them4 Themis2 Thg1l Thnsl1 Thoc1 Thoc2 Thoc3
Thoc6 Thop1 Thra Thrap3 Thsd1 Thtpa Thumpd1 Thumpd2 Thumpd3 Thyn1 Tia1 Tial1 Tiam1 Tiam2 Ticam1 Ticrr Tifa Tifab Tigar Tigd2 Tigd3 Tigd5 Timcc Timeless Timm10
Timm10b Timm13 Timm17a Timm17b Timm21 Timm22 Timm23 Timm44 Timm50 Timm8a1 Timm8b Timm9 Timmdc1 Timp1 Tinf2 Tiparp Tipin Tiprl Tirap Tjap1 Tjp1 Tjp2 Tjp3 Tk1 Tk2
Tkfc Tkt Tlcd1 Tlcd2 Tle1 Tle3 Tle4 Tle6 Tlk1 Tlk2 Tln1 Tlx3 Tm2d1 Tm2d2 Tm2d3 Tm6sf2 Tm7sf2 Tm7sf3 Tm9sf1 Tm9sf2 Tm9sf3 Tm9sf4 Tma16 Tma7 Tmbim1
Tmbim4 Tmbim7 Tmc4 Tmc6 Tmc8 Tmcc1 Tmcc2 Tmco1 Tmco4 Tmco6 Tmed1 Tmed10 Tmed2 Tmed3 Tmed4 Tmed5 Tmed6 Tmed7 Tmed9 Tmeff1 Tmeff2 Tmem101 Tmem106a Tmem106b Tmem106c
Tmem107 Tmem108 Tmem109 Tmem11 Tmem115 Tmem116 Tmem120a Tmem120b Tmem121b Tmem123 Tmem126a Tmem126b Tmem127 Tmem128 Tmem129 Tmem131 Tmem131l Tmem132a Tmem132c Tmem135 Tmem138 Tmem141 Tmem144 Tmem147 Tmem14a
Tmem14c Tmem150a Tmem150b Tmem151a Tmem154 Tmem158 Tmem161a Tmem161b Tmem163 Tmem165 Tmem167b Tmem168 Tmem169 Tmem170 Tmem170b Tmem175 Tmem177 Tmem179b Tmem183a Tmem184c Tmem185b Tmem186 Tmem19 Tmem191 Tmem192
Tmem198 Tmem200a Tmem201 Tmem203 Tmem205 Tmem208 Tmem209 Tmem214 Tmem216 Tmem217 Tmem217b Tmem218 Tmem219 Tmem220 Tmem221 Tmem222 Tmem223 Tmem229b Tmem230 Tmem231 Tmem234 Tmem237 Tmem240 Tmem242 Tmem245
Tmem248 Tmem25 Tmem256 Tmem258 Tmem259 Tmem260 Tmem263 Tmem267 Tmem269 Tmem270 Tmem33 Tmem35a Tmem35b Tmem38a Tmem38b Tmem39a Tmem39b Tmem40 Tmem41a Tmem41b Tmem42 Tmem43 Tmem44 Tmem47 Tmem50a
Tmem50b Tmem53 Tmem59 Tmem60 Tmem62 Tmem63a Tmem63b Tmem64 Tmem65 Tmem67 Tmem68 Tmem69 Tmem79 Tmem80 Tmem82 Tmem86a Tmem87a Tmem87b Tmem88 Tmem9 Tmem94 Tmem97 Tmem98 Tmem9b Tmf1
Tmie Tmod3 Tmod4 Tmpo Tmsb10 Tmsb4x Tmt1a Tmtc2 Tmtc3 Tmub1 Tmub2 Tmx1 Tmx3 Tmx4 Tnfaip1 Tnfaip2 Tnfaip3 Tnfaip8 Tnfaip8l1 Tnfaip8l2 Tnfrsf12a Tnfrsf14 Tnfrsf18 Tnfrsf1a Tnfrsf1b
Tnfrsf21 Tnfrsf22 Tnfrsf23 Tnfrsf26 Tnfrsf9 Tnfsf10 Tnfsf12 Tnfsf13b Tnfsf14 Tnfsfm13 Tnip2 Tnk1 Tnk2 Tnks Tnks2 Tnni2 Tnni3 Tnnt1 Tnpo1 Tnpo2 Tnr Tnrc18 Tnrc6a Tnrc6b Tnrc6c
Tns1 Tns3 Tob1 Tob2 Toe1 Togaram1 Tollip Tom1 Tom1l1 Tom1l2 Tomm20 Tomm22 Tomm34 Tomm40 Tomm40l Tomm5 Tomm6 Tomm7 Tomm70a Top1 Top1mt Top2a Top2b Top3a Top3b
Top6bl Topaz1 Topbp1 Topors Tor1a Tor1aip1 Tor1aip2 Tor1b Tor2a Tor3a Tor4a Tox4 Tpcn1 Tpcn2 Tpd52 Tpd52l1 Tpd52l2 Tpgs1 Tpgs2 Tph1 Tph2 Tpi1 Tpk1 Tpm1 Tpm2
Tpm3 Tpm4 Tpmt Tpp1 Tpp2 Tppp Tppp3 Tpr Tpra1 Tprkb Tprn Tpst1 Tpst2 Tpt1 Tpx2 Tra2a Tra2b Trabd Traf1 Traf2 Traf3ip3 Traf4 Traf5 Traf6 Traf7
Trafd1 Traip Traj49 Traj57 Trak2 Tram1 Tram2 Trap1 Trappc1 Trappc10 Trappc12 Trappc13 Trappc14 Trappc2 Trappc2b Trappc2l Trappc3 Trappc4 Trappc5 Trappc6a Trappc6b Trappc8 Trappc9 Trav16 Trav6-4
Trav8d-2 Trbv12-1 Trdmt1 Trem1 Trem3 Treml4 Treml6 Trex1 Trf Trhde Triap1 Trib1 Trib2 Trib3 Trim11 Trim13 Trim14 Trim16 Trim17 Trim2 Trim23 Trim24 Trim25 Trim26 Trim27
Trim28 Trim3 Trim30b Trim32 Trim34a Trim34b Trim35 Trim36 Trim37 Trim39 Trim41 Trim44 Trim45 Trim46 Trim47 Trim52 Trim56 Trim59 Trim6 Trim62 Trim67 Trim69 Trim71 Trim8 Trio
Triobp Trip10 Trip11 Trip12 Trip13 Trip4 Trip6 Trir Trit1 Trmo Trmt1 Trmt10a Trmt10b Trmt10c Trmt11 Trmt112 Trmt13 Trmt1l Trmt2a Trmt2b Trmt44 Trmt5 Trmt6 Trmt61a Trmu
Trnau1ap Trnp1 Trnt1 Tro Troap Trp53 Trp53bp2 Trp53i11 Trp53i13 Trp53inp1 Trp53rka Trp53rkb Trpc4ap Trpm2 Trpm4 Trpm5 Trpm7 Trpm8 Trpt1 Trpv1 Trpv2 Trpv4 Trrap Trub1 Trub2
Tsc1 Tsc2 Tsc22d1 Tsc22d2 Tsc22d3 Tsc22d4 Tsen15 Tsen2 Tsen34 Tsen54 Tsfm Tsg101 Tsga10 Tshr Tsku Tsn Tsnax Tsnaxip1 Tspan1 Tspan12 Tspan13 Tspan14 Tspan15 Tspan17 Tspan2
Tspan3 Tspan31 Tspan32 Tspan4 Tspan9 Tspear Tspoap1 Tspyl1 Tspyl2 Tspyl4 Tsr1 Tsr2 Tsr3 Tssc4 Tssk6 Tst Tstd2 Tstd3 Ttbk2 Ttc1 Ttc13 Ttc14 Ttc16 Ttc17 Ttc19
Ttc21a Ttc21b Ttc22 Ttc23 Ttc24 Ttc27 Ttc28 Ttc29 Ttc3 Ttc32 Ttc33 Ttc38 Ttc39a Ttc39b Ttc39d Ttc4 Ttc41 Ttc5 Ttc7 Ttc7b Ttc8 Ttc9b Ttc9c Ttf1 Ttf2
Tti1 Tti2 Ttk Ttl Ttll1 Ttll10 Ttll12 Ttll13 Ttll4 Ttll5 Ttll6 Ttn Ttpal Ttyh1 Ttyh2 Ttyh3 Tub Tuba1a Tuba1b Tuba1c Tuba4a Tuba8 Tubb2a Tubb2b Tubb3
Tubb5 Tubb6 Tubd1 Tube1 Tubg1 Tubgcp2 Tubgcp3 Tubgcp5 Tubgcp6 Tufm Tulp1 Tulp2 Tulp3 Tulp4 Tusc1 Tusc2 Tusc3 Tut1 Tut4 Tut7 Tvp23b Twf1 Twf2 Twnk Twsg1
Txlna Txlnb Txlng Txn1 Txn2 Txndc11 Txndc12 Txndc15 Txndc16 Txndc17 Txndc5 Txndc9 Txnip Txnl1 Txnl4a Txnl4b Txnrd1 Txnrd2 Tyms Tyro3 Tyrobp Tysnd1 Tyw1 Tyw2 Tyw3
Tyw5 Tzmp1 U2af1 U2af1l4 U2af2 U2surp Uaca Uap1 Uap1l1 Uba1 Uba2 Uba3 Uba5 Uba52 Uba6 Ubac1 Ubac2 Ubald1 Ubald2 Ubap1 Ubap2 Ubap2l Ubb Ubc Ube2a
Ube2b Ube2c Ube2d1 Ube2d2a Ube2d3 Ube2e1 Ube2e2 Ube2e3 Ube2f Ube2g1 Ube2g2 Ube2h Ube2i Ube2j1 Ube2j2 Ube2k Ube2l3 Ube2m Ube2n Ube2o Ube2q1 Ube2q2 Ube2ql1 Ube2r2 Ube2s
Ube2t Ube2v1 Ube2v2 Ube2w Ube2z Ube3a Ube3b Ube3c Ube3d Ube4a Ube4b Ubfd1 Ubiad1 Ubl3 Ubl4a Ubl5 Ubl7 Ublcp1 Ubn1 Ubn2 Ubox5 Ubp1 Ubqln1 Ubqln2 Ubqln4
Ubr1 Ubr2 Ubr3 Ubr4 Ubr5 Ubr7 Ubtd1 Ubxn1 Ubxn11 Ubxn2a Ubxn2b Ubxn4 Ubxn6 Ubxn7 Uchl1 Uchl3 Uchl5 Uck1 Uck2 Uckl1 Ucp2 Uevld Ufd1 Ufl1 Ufsp1
Ufsp2 Ugdh Uggt1 Uggt2 Ugp2 Ugt1a2 Ugt1a6a Ugt2a2 Uhmk1 Uhrf1 Uhrf2 Uimc1 Ulk1 Ulk2 Ulk3 Umad1 Umps Unc119 Unc119b Unc13a Unc13b Unc13d Unc45a Unc45b Unc50
Unc5a Unc5b Unc5c Unc79 Unc80 Unc93b1 Ung Unk Upf1 Upf2 Upf3a Upk1a Upp1 Uqcc1 Uqcc2 Uqcc4 Uqcc5 Uqcc6 Uqcr10 Uqcrb Uqcrc1 Uqcrfs1 Uqcrh Uqcrq Urb2
Uri1 Urm1 Urod Uros Usb1 Use1 Usf1 Usf2 Usf3 Ush1g Ushbp1 Uso1 Usp1 Usp10 Usp12 Usp14 Usp15 Usp16 Usp18 Usp19 Usp2 Usp20 Usp21 Usp22 Usp24
Usp25 Usp28 Usp3 Usp30 Usp31 Usp32 Usp33 Usp34 Usp35 Usp36 Usp37 Usp38 Usp39 Usp4 Usp40 Usp42 Usp44 Usp45 Usp47 Usp48 Usp49 Usp5 Usp53 Usp6nl Usp8
Usp9x Uspl1 Ust Utf1 Utp11 Utp14b Utp15 Utp18 Utp20 Utp23 Utp25 Utp3 Utp4 Utp6 Uvrag Uvssa Uxs1 Uxt Vac14 Vamp1 Vamp2 Vamp3 Vamp4 Vangl1 Vangl2
Vapa Vapb Vars1 Vars2 Vash2 Vasn Vasp Vav1 Vav2 Vav3 Vax1 Vcf1 Vcl Vcp Vcpip1 Vcpkmt Vdac1 Vdac2 Vdac3 Vdr Vegfa Vegfb Vegfc Vezf1 Vezt
Vgf Vgll3 Vgll4 Vhl Vim Vipas39 Virma Vkorc1 Vkorc1l1 Vma12 Vma22 Vmac Vmn1r18 Vmn1r4 Vmn1r49 Vmn1r53 Vmn1r66 Vmn2r3 Vmn2r88 Vmp1 Vpreb1a Vps11 Vps13a Vps13b Vps13d
Vps16 Vps18 Vps25 Vps26a Vps26b Vps26c Vps28 Vps29 Vps33a Vps35l Vps36 Vps37a Vps37b Vps37c Vps37d Vps39 Vps41 Vps45 Vps4a Vps4b Vps50 Vps51 Vps52 Vps54 Vps72
Vps8 Vps9d1 Vrk1 Vrk2 Vrk3 Vsig10 Vsir Vstm2a Vta1 Vti1b Vwa3b Vwa5a Vwa7 Vwa8 Vwc2l Vwf Wac Wapl Wars1 Wars2 Was Wasf1 Washc1 Washc2 Washc3
Washc4 Washc5 Wasl Wbp1 Wbp11 Wbp1l Wbp2 Wbp4 Wdcp Wdfy1 Wdfy2 Wdfy3 Wdhd1 Wdpcp Wdr1 Wdr11 Wdr12 Wdr13 Wdr17 Wdr18 Wdr19 Wdr24 Wdr25 Wdr26 Wdr31
Wdr33 Wdr35 Wdr36 Wdr37 Wdr38 Wdr4 Wdr41 Wdr43 Wdr45 Wdr45b Wdr47 Wdr48 Wdr5 Wdr53 Wdr55 Wdr59 Wdr5b Wdr6 Wdr62 Wdr7 Wdr70 Wdr73 Wdr74 Wdr75 Wdr76
Wdr77 Wdr81 Wdr82 Wdr83 Wdr89 Wdr90 Wdr91 Wdsub1 Wdtc1 Wee1 Wfdc10 Wfdc11 Wfdc15b Wfdc3 Whamm Whr1 Whrn Wif1 Wipf1 Wipf2 Wipi1 Wipi2 Wiz Wls Wnk1
Wnk2 Wnt11 Wnt8a Wrap53 Wrap73 Wrn Wrnip1 Wsb1 Wsb2 Wtap Wtip Wwc2 Wwox Wwp1 Wwp2 Wwtr1 Xab2 Xbp1 Xiap Xkr5 Xkr8 Xndc1 Xntrpc Xpa Xpc
Xpnpep1 Xpnpep3 Xpo1 Xpo4 Xpo5 Xpo6 Xpo7 Xpot Xpr1 Xrcc1 Xrcc2 Xrcc3 Xrcc5 Xrcc6 Xrn1 Xrra1 Xtbd1 Xxylt1 Xylb Xylt2 Yae1d1 Yap1 Yars1 Yars2 Ybx1
Ybx2 Ybx3 Ydjc Yeats2 Yeats4 Yes1 Yif1a Yif1b Yipf1 Yipf2 Yipf3 Yipf4 Yipf5 Yipf6 Yjefn3 Yju2 Yju2b Ykt6 Ylpm1 Yme1l1 Ypel1 Ypel2 Ypel3 Ypel5 Yrdc
Ythdc1 Ythdf1 Ythdf2 Ythdf3 Ywhab Ywhae Ywhag Ywhah Ywhaq Ywhaz Yy1 Yy2 Zbed3 Zbed4 Zbed6 Zbp1 Zbtb1 Zbtb11 Zbtb12 Zbtb14 Zbtb17 Zbtb2 Zbtb20 Zbtb21 Zbtb22
Zbtb24 Zbtb25 Zbtb26 Zbtb3 Zbtb33 Zbtb34 Zbtb37 Zbtb38 Zbtb40 Zbtb41 Zbtb43 Zbtb44 Zbtb45 Zbtb48 Zbtb49 Zbtb5 Zbtb6 Zbtb7a Zbtb7b Zbtb8b Zbtb8os Zbtb9 Zc2hc1a Zc2hc1c Zc3h10
Zc3h11a Zc3h12a Zc3h12c Zc3h12d Zc3h13 Zc3h14 Zc3h15 Zc3h18 Zc3h3 Zc3h4 Zc3h6 Zc3h7a Zc3h8 Zc3hav1 Zc3hav1l Zc3hc1 Zcchc10 Zcchc14 Zcchc17 Zcchc2 Zcchc24 Zcchc4 Zcchc7 Zcchc8 Zcchc9
Zcrb1 Zcwpw1 Zdbf2 Zdhhc12 Zdhhc13 Zdhhc16 Zdhhc17 Zdhhc18 Zdhhc2 Zdhhc20 Zdhhc3 Zdhhc4 Zdhhc5 Zdhhc6 Zdhhc7 Zdhhc9 Zeb1 Zeb2 Zer1 Zfand1 Zfand2a Zfand2b Zfand3 Zfand5 Zfand6
Zfas1 Zfat Zfc3h1 Zfhx2 Zfhx3 Zfp1 Zfp1004 Zfp1005 Zfp101 Zfp105 Zfp106 Zfp108 Zfp11 Zfp110 Zfp111 Zfp112 Zfp113 Zfp114 Zfp12 Zfp128 Zfp13 Zfp141 Zfp142 Zfp143 Zfp146
Zfp148 Zfp160 Zfp169 Zfp174 Zfp180 Zfp182 Zfp184 Zfp189 Zfp2 Zfp202 Zfp207 Zfp212 Zfp213 Zfp217 Zfp219 Zfp235 Zfp236 Zfp239 Zfp24 Zfp251 Zfp26 Zfp260 Zfp263 Zfp267 Zfp268
Zfp27 Zfp275 Zfp276 Zfp277 Zfp28 Zfp280b Zfp280c Zfp280d Zfp281 Zfp282 Zfp286 Zfp292 Zfp30 Zfp318 Zfp319 Zfp322a Zfp326 Zfp329 Zfp334 Zfp335 Zfp341 Zfp345 Zfp346 Zfp35 Zfp354b
Zfp354c Zfp358 Zfp36 Zfp362 Zfp367 Zfp369 Zfp36l1 Zfp36l2 Zfp36l3 Zfp37 Zfp382 Zfp383 Zfp384 Zfp385c Zfp386 Zfp395 Zfp397 Zfp398 Zfp40 Zfp407 Zfp408 Zfp41 Zfp410 Zfp414 Zfp418
Zfp420 Zfp422 Zfp423 Zfp426 Zfp428 Zfp429 Zfp438 Zfp444 Zfp446 Zfp449 Zfp451 Zfp454 Zfp456 Zfp457 Zfp458 Zfp46 Zfp462 Zfp467 Zfp472 Zfp473 Zfp493 Zfp507 Zfp51 Zfp512 Zfp512b
Zfp513 Zfp516 Zfp518a Zfp518b Zfp521 Zfp523 Zfp524 Zfp526 Zfp532 Zfp553 Zfp560 Zfp563 Zfp566 Zfp568 Zfp57 Zfp574 Zfp575 Zfp579 Zfp58 Zfp580 Zfp583 Zfp593 Zfp595 Zfp597 Zfp598
Zfp60 Zfp605 Zfp606 Zfp607b Zfp608 Zfp609 Zfp61 Zfp612 Zfp617 Zfp62 Zfp622 Zfp623 Zfp628 Zfp629 Zfp637 Zfp638 Zfp639 Zfp64 Zfp644 Zfp646 Zfp65 Zfp652 Zfp655 Zfp658 Zfp661
Zfp664 Zfp667 Zfp668 Zfp672 Zfp68 Zfp687 Zfp688 Zfp689 Zfp69 Zfp691 Zfp692 Zfp696 Zfp7 Zfp703 Zfp704 Zfp706 Zfp707 Zfp708 Zfp709 Zfp710 Zfp712 Zfp715 Zfp719 Zfp729a Zfp729b
Zfp738 Zfp74 Zfp740 Zfp746 Zfp747 Zfp748 Zfp759 Zfp760 Zfp764 Zfp764l1 Zfp768 Zfp770 Zfp771 Zfp777 Zfp784 Zfp786 Zfp787 Zfp788 Zfp790 Zfp791 Zfp800 Zfp808 Zfp809 Zfp810 Zfp819
Zfp82 Zfp821 Zfp825 Zfp827 Zfp830 Zfp839 Zfp84 Zfp846 Zfp85 Zfp850 Zfp865 Zfp866 Zfp867 Zfp868 Zfp87 Zfp879 Zfp882 Zfp90 Zfp91 Zfp93 Zfp933 Zfp935 Zfp936 Zfp94 Zfp940
Zfp942 Zfp945 Zfp946 Zfp948 Zfp949 Zfp950 Zfp951 Zfp953 Zfp954 Zfp956 Zfp958 Zfp960 Zfp961 Zfp963 Zfp974 Zfp975 Zfp984 Zfp985 Zfp994 Zfpl1 Zfpm1 Zfr Zfr2 Zfx Zfyve1
Zfyve16 Zfyve19 Zfyve26 Zfyve27 Zfyve28 Zfyve9 Zglp1 Zgpat Zgrf1 Zhx1 Zhx3 Zik1 Zim1 Zkscan1 Zkscan14 Zkscan17 Zkscan2 Zkscan3 Zkscan5 Zkscan6 Zkscan8 Zmat1 Zmat2 Zmat3 Zmat5
Zmiz1 Zmiz2 Zmpste24 Zmym1 Zmym2 Zmym3 Zmym4 Zmym5 Zmym6 Zmynd10 Zmynd12 Zmynd19 Zmynd8 Znfx1 Zng1 Znhit1 Znhit3 Znhit6 Znrd2 Znrf1 Znrf2 Znrf3 Zp3 Zpbp Zpr1
Zranb1 Zranb2 Zranb3 Zrsr2 Zscan10 Zscan12 Zscan2 Zscan20 Zscan21 Zscan22 Zscan25 Zscan26 Zswim1 Zswim2 Zswim4 Zswim6 Zswim7 Zswim9 Zup1 Zw10 Zwilch Zwint Zxdc Zyg11b Zyx
Zzef1 Zzz3

Transcription factor: Brd9 (bromodomain containing 9)
